Organism: Homo sapiens
Source: Probes & Drugs

Targets (166):
- DMPK: biochemical pActivity 5.92
- CDK16: biochemical pActivity 7.64
- TIE1: biochemical pActivity 6.58
- TEK: biochemical pActivity 6.02
- PDPK1: biochemical pActivity 5.51
- PAK3: biochemical pActivity 5.68
- AURKA: inhibitor; biochemical pActivity 7.74; cellular pActivity 5.3
- PRKAA2: biochemical pActivity 5.75
- ALK: biochemical pActivity 5.52
- GSK3B: biochemical pActivity 7.39
- CCNB3: biochemical pActivity 8.2
- CCND1: biochemical pActivity 6.96
- RPS6KA4: biochemical pActivity 5.52
- RPS6KA3: biochemical pActivity 6.0
- ROS1: biochemical pActivity 6.3
- TYRO3 (TYRO3 protein tyrosine kinase): biochemical pActivity 6.1
- CAMKK1: biochemical pActivity 5.54
- LCK (LCK proto-oncogene, Src family tyrosine kinase): biochemical pActivity 5.6
- KIT: biochemical pActivity 5.75
- TEC: biochemical pActivity 6.0
- RIOK3: biochemical pActivity 5.92
- GSK3A (glycogen synthase kinase 3 alpha): biochemical pActivity 6.8
- CCNB2: biochemical pActivity 8.2
- STK24: biochemical pActivity 6.75
- EIF2AK4: biochemical pActivity 5.41
- PLK1: biochemical pActivity 5.3
- TTK: biochemical pActivity 6.72
- JAK3: biochemical pActivity 6.75
- DCLK1: biochemical pActivity 5.6
- STK16: biochemical pActivity 6.85
- PIP4K2B (phosphatidylinositol-5-phosphate 4-kinase type 2 beta): biochemical pActivity 5.89
- CDK2 (cyclin dependent kinase 2): inhibitor; biochemical pActivity 8.7
- CDK3: biochemical pActivity 7.0
- CCNA2: biochemical pActivity 8.7
- EPHA7: biochemical pActivity 5.51
- DCLK3 (doublecortin like kinase 3): biochemical pActivity 5.19
- CDK17: biochemical pActivity 6.54
- BMX: biochemical pActivity 5.33
- BMPR2: biochemical pActivity 6.06
- TAOK1: biochemical pActivity 7.6
- ANKK1: biochemical pActivity 6.3
- ABL1: biochemical pActivity 6.0
- AURKC: biochemical pActivity 7.07
- ACVR1 (activin A receptor type 1): biochemical pActivity 5.36
- JAK1: biochemical pActivity 7.68
- MAP2K2: biochemical pActivity 5.32
- CSNK1G2: biochemical pActivity 6.13
- PDGFRB: biochemical pActivity 6.04
- MAPK8: biochemical pActivity 5.98
- SYK: biochemical pActivity 5.89
- MAP2K1: biochemical pActivity 5.72
- CLK4: biochemical pActivity 6.24
- MARK3 (microtubule affinity regulating kinase 3): biochemical pActivity 6.16
- MARK1: biochemical pActivity 6.21
- PRKAA1: biochemical pActivity 6.04
- MAP2K6: biochemical pActivity 6.0
- MAP3K9: biochemical pActivity 5.44
- RIPK1: biochemical pActivity 5.75
- CSNK1A1: biochemical pActivity 4.95
- MST1R (macrophage stimulating 1 receptor): biochemical pActivity 7.0
- CSNK1G3: biochemical pActivity 5.1
- MAPK1: biochemical pActivity 4.71
- MAP2K4: biochemical pActivity 6.2
- PAK6: biochemical pActivity 5.85
- PAK5 (p21 (RAC1) activated kinase 5): biochemical pActivity 6.08
- TLK1 (tousled like kinase 1): biochemical pActivity 5.96
- MYLK: biochemical pActivity 5.68
- CDK18: biochemical pActivity 5.68
- BRSK1 (BR serine/threonine kinase 1): biochemical pActivity 5.19
- SIK1: biochemical pActivity 5.66
- STK26: biochemical pActivity 6.68
- DLK1: biochemical pActivity 5.28
- GRK5: biochemical pActivity 6.0
- PRKD3: biochemical pActivity 5.54
- MAPK6: biochemical pActivity 6.32
- NTRK2: biochemical pActivity 5.7
- MARK4: biochemical pActivity 6.59
- NUAK1: biochemical pActivity 6.75
- RET (ret proto-oncogene): biochemical pActivity 6.0
- CDK14 (cyclin dependent kinase 14): biochemical pActivity 5.44
- MAP4K3: biochemical pActivity 6.09
- MAP4K5: biochemical pActivity 5.68
- NUAK2: biochemical pActivity 7.58
- MAP2K3: biochemical pActivity 5.82
- FGR: biochemical pActivity 5.7
- STK25: biochemical pActivity 6.44
- CDK9: biochemical pActivity 7.06
- MERTK: biochemical pActivity 5.55
- ACVR2A: biochemical pActivity 5.54
- TYK2: biochemical pActivity 7.5
- PRKCQ: biochemical pActivity 5.36
- LIMK1: biochemical pActivity 6.46
- PKN2: biochemical pActivity 5.72
- SLK: biochemical pActivity 7.32
- ACVRL1 (activin A receptor like type 1): biochemical pActivity 5.54
- ACVR2B: biochemical pActivity 5.23
- FGFR3: biochemical pActivity 6.22
- CSNK1G1: biochemical pActivity 4.95
- AAK1: biochemical pActivity 6.7
- RPS6KA2: biochemical pActivity 6.39
- ROCK1: biochemical pActivity 6.9
- GAK (cyclin G associated kinase): biochemical pActivity 5.62
- CSF1R: biochemical pActivity 5.64
- CAMKK2: biochemical pActivity 6.39
- BRSK2 (BR serine/threonine kinase 2): biochemical pActivity 5.57
- MAPK3: biochemical pActivity 4.71
- CLK2: biochemical pActivity 6.37
- PLK4: biochemical pActivity 6.92
- TLK2 (tousled like kinase 2): biochemical pActivity 6.12
- CLK1 (CDC like kinase 1): biochemical pActivity 6.18
- PRKCD: biochemical pActivity 5.35
- MAPK15: biochemical pActivity 5.96
- DCLK2: biochemical pActivity 5.35
- CDK5: biochemical pActivity 7.9
- EIF2AK2: biochemical pActivity 5.2
- PAK4: biochemical pActivity 5.77
- MARK2: biochemical pActivity 5.92
- FGFR1: biochemical pActivity 6.3
- AXL: biochemical pActivity 5.66
- STK4: biochemical pActivity 6.89
- MELK: biochemical pActivity 6.2
- RPS6KA1: biochemical pActivity 5.4
- CLK3: biochemical pActivity 6.51
- FGFR2: biochemical pActivity 6.42
- CDK1: inhibitor; biochemical pActivity 8.19
- MAPK10: biochemical pActivity 6.2
- COQ8A: biochemical pActivity 5.92
- JAK2: binding agent, inhibitor; biochemical pActivity 6.34; cellular pActivity 6.31
- CSNK2A2: biochemical pActivity 5.7
- MAP4K1: biochemical pActivity 6.92
- DAPK3: biochemical pActivity 5.49
- MAP4K2: biochemical pActivity 5.8
- MAPK7: biochemical pActivity 6.28
- MAPK4: biochemical pActivity 5.8
- PLK3 (polo like kinase 3): biochemical pActivity 5.15
- FLT4: biochemical pActivity 5.96
- TNNI3K: biochemical pActivity 5.85
- ROCK2: biochemical pActivity 7.2
- FLT3: biochemical pActivity 6.08
- TESK1: biochemical pActivity 5.51
- CCNA1: biochemical pActivity 8.7
- PDGFRA: biochemical pActivity 5.4
- IKBKE: biochemical pActivity 5.08
- CDK11B: biochemical pActivity 6.82
- KDR: biochemical pActivity 6.6
- RIOK1: biochemical pActivity 5.96
- PRKD1 (protein kinase D1): biochemical pActivity 5.08
- SIK2: biochemical pActivity 6.2
- FLT1: biochemical pActivity 5.84
- PIP5K1A: biochemical pActivity 5.04
- STK3: biochemical pActivity 6.96
- IRAK3: biochemical pActivity 5.47
- CDK4 (cyclin dependent kinase 4): biochemical pActivity 6.96
- BMP2K: biochemical pActivity 6.75
- LRRK2: biochemical pActivity 7.1
- CCNB1: biochemical pActivity 8.2
- CDK11A: biochemical pActivity 6.96
- SRPK1: biochemical pActivity 5.55
- STK10 (serine/threonine kinase 10): biochemical pActivity 6.96
- STK17A: biochemical pActivity 5.25
- LIMK2: biochemical pActivity 6.0
- MET (MET proto-oncogene, receptor tyrosine kinase): biochemical pActivity 6.3
- CSNK1E: biochemical pActivity 4.95
- CSNK1D: biochemical pActivity 4.95
- CDK7: biochemical pActivity 6.16
- AURKB: inhibitor; biochemical pActivity 7.89; cellular pActivity 5.3

Compound: JNJ-7706621
